Gene set: 16410819-Table3
Species: Homo sapiens
Database: Harmonizome dataset GeneSigDB Published Gene Signatures
Study: PMID:16410819
Link: http://genesigdb.org/genesigdb/signaturedetail.jsp?signatureId=16410819-Table3
Set type: PubMedID
Association: gene-PubMedID associations by PubMedID of publication reporting gene signature
Measurement: association by data aggregation

Genes (19):
ADRA1A, CARD8, CD5L, CUL5, CXCR4, CYCS, DAPK3, FADD, FCMR, GADD45G, NGFR, PLAGL1, PPP1R13L, STK17A, TNFAIP8, TNFRSF10A, TNFRSF10D, TP53BP2, TRAF5
